Organism: Homo sapiens
Source: miEAA, NPInter mature

microRNAs (3):
hsa-miR-382-5p, hsa-miR-431-5p, hsa-miR-219a-5p

microRNA set: NONHSAG010261
